# Alkaline phosphatases (ALP)

Organism: Drosophila melanogaster
Source: FlyBase gene groups

Members (13):
- Alp13 (Alkaline phosphatase 13)
- Alp4 (Alkaline phosphatase 4)
- Alp2 (Alkaline phosphatase 2)
- Alp1 (Alkaline phosphatase 1)
- Alp7 (Alkaline phosphatase 7)
- phu (phurba tashi)
- Alp5 (Alkaline phosphatase 5)
- Alp9 (Alkaline phosphatase 9)
- Alp8 (Alkaline phosphatase 8)
- Alp11 (Alkaline phosphatase 11)
- Alp12 (Alkaline phosphatase 12)
- Alp10 (Alkaline phosphatase 10)
- Alp6 (Alkaline phosphatase 6)

Identifier: FBgg0000960
Parent terms: subgroup of Phosphatases (PHOSASE)
